HIF1A
Homo sapiens, miEAA, miRTarBase mature

microRNAs (84):
hsa-let-7b-5p hsa-miR-106a-3p hsa-miR-106a-5p hsa-miR-106b-3p hsa-miR-106b-5p hsa-miR-107 hsa-miR-1322 hsa-miR-138-1-3p hsa-miR-138-5p hsa-miR-142-5p hsa-miR-145-5p hsa-miR-151a-3p hsa-miR-153-5p hsa-miR-155-5p hsa-miR-17-5p hsa-miR-186-5p hsa-miR-18a-5p hsa-miR-18b-5p hsa-miR-1910-3p hsa-miR-199a-5p hsa-miR-199b-5p hsa-miR-200c-5p hsa-miR-20a-5p hsa-miR-20b-5p hsa-miR-21-5p
hsa-miR-210-3p hsa-miR-217-5p hsa-miR-22-3p hsa-miR-2682-5p hsa-miR-27a-3p hsa-miR-299-5p hsa-miR-3074-3p hsa-miR-3121-3p hsa-miR-3128 hsa-miR-3160-3p hsa-miR-329-5p hsa-miR-338-3p hsa-miR-33a-5p hsa-miR-34b-5p hsa-miR-3609 hsa-miR-3662 hsa-miR-3668 hsa-miR-424-5p hsa-miR-4282 hsa-miR-429 hsa-miR-433-3p hsa-miR-4418 hsa-miR-4463 hsa-miR-4464 hsa-miR-4470
hsa-miR-4487 hsa-miR-4499 hsa-miR-449c-5p hsa-miR-4662a-5p hsa-miR-4735-3p hsa-miR-4748 hsa-miR-4799-5p hsa-miR-494-3p hsa-miR-497-3p hsa-miR-5089-3p hsa-miR-509-3-5p hsa-miR-509-5p hsa-miR-5094 hsa-miR-519c-3p hsa-miR-519d-3p hsa-miR-548ah-5p hsa-miR-558 hsa-miR-5681b hsa-miR-5692a hsa-miR-576-3p hsa-miR-589-3p hsa-miR-625-3p hsa-miR-6511a-5p hsa-miR-6755-5p hsa-miR-6806-5p
hsa-miR-6807-3p hsa-miR-6808-5p hsa-miR-6815-3p hsa-miR-6893-5p hsa-miR-8055 hsa-miR-889-3p hsa-miR-93-5p hsa-miR-935 hsa-miR-940
